TG(20:1(11Z)/20:0/20:3(5Z,8Z,11Z))
Homo sapiens, Harmonizome dataset HMDB Metabolites of Enzymes

Link: http://www.hmdb.ca/metabolites/HMDB50377
Set type: metabolite
Association: protein-metabolite associations by manual literature curation
Measurement: association by literature curation

Genes (34):
- LIPF (lipase F, gastric type)
- LIPG (lipase G, endothelial type)
- MOGAT3 (monoacylglycerol O-acyltransferase 3)
- LIPA (lipase A, lysosomal acid type)
- APOC3 (apolipoprotein C3)
- SLC27A1 (solute carrier family 27 member 1)
- APOA5 (apolipoprotein A5)
- MTTP (microsomal triglyceride transfer protein)
- MOGAT1 (monoacylglycerol O-acyltransferase 1)
- APOB (apolipoprotein B)
- P4HB (prolyl 4-hydroxylase subunit beta)
- MOGAT2 (monoacylglycerol O-acyltransferase 2)
- CES1 (carboxylesterase 1)
- CEL (carboxyl ester lipase)
- PNLIPRP1 (pancreatic lipase related protein 1)
- LIPE (lipase E, hormone sensitive type)
- LIPC (lipase C, hepatic type)
- MGLL (monoglyceride lipase)
- APOE (apolipoprotein E)
- PNPLA4 (patatin like domain 4, phospholipase and triacylglycerol lipase)
- CPT1A (carnitine palmitoyltransferase 1A)
- PNLIPRP2 (pancreatic lipase related protein 2 (gene/pseudogene))
- APOA1 (apolipoprotein A1)
- PLB1 (phospholipase B1)
- CETP (cholesteryl ester transfer protein)
- CPT1B (carnitine palmitoyltransferase 1B)
- DGAT1 (diacylglycerol O-acyltransferase 1)
- CPT2 (carnitine palmitoyltransferase 2)
- DGAT2 (diacylglycerol O-acyltransferase 2)
- APOA4 (apolipoprotein A4)
- PNPLA3 (patatin like domain 3, 1-acylglycerol-3-phosphate O-acyltransferase)
- PNLIP (pancreatic lipase)
- CD36 (CD36 molecule (CD36 blood group))
- LPL (lipoprotein lipase)
